Compound: PD226713
Species: Homo sapiens
Database: Probes & Drugs

Targets (9):
- NPSR1 (neuropeptide S receptor 1): biochemical pActivity 5.0
- CYP3A4 (cytochrome P450 family 3 subfamily A member 4): biochemical pActivity 6.1
- CYP2D6 (cytochrome P450 family 2 subfamily D member 6 (gene/pseudogene)): biochemical pActivity 5.05
- HTT (huntingtin): biochemical pActivity 4.45
- CYP1A2 (cytochrome P450 family 1 subfamily A member 2): biochemical pActivity 5.5
- LMNA (lamin A/C): biochemical pActivity 4.45
- CYP2C19 (cytochrome P450 family 2 subfamily C member 19): biochemical pActivity 5.95
- MAPT (microtubule associated protein tau): biochemical pActivity 4.65
- CYP2C9 (cytochrome P450 family 2 subfamily C member 9): biochemical pActivity 5.1
